Organism: Saccharomyces cerevisiae S288C
Source: Gene Ontology annotations
Aspect: biological process
Evidence codes: IDA direct assay; IPI physical interaction

Genes annotated directly (1):
- SPC110 (Spc110p): involved in, IDA (has input gamma-tubulin small complex) PMID:9384578; IPI with gamma-tubulin small complex PMID:9384578; IPI with SPC97 PMID:9384578; IPI with SPC98 PMID:9384578

GO term: gamma-tubulin complex localization to nuclear side of mitotic spindle pole body
Any process in which a gamma-tubulin complex is transported to, or maintained in, a specific location at the nuclear side of the mitotic spindle pole body.
Identifier: GO:0110120
Parent terms: is a gamma-tubulin complex localization to mitotic spindle pole body
